Naive T(Th0) cell, Blood, Relapsed/refractory acute lymphoblastic leukemia
Homo sapiens, CellMarker 2.0

Cell Ontology: CL:0000898
Papers: Efficacy and safety of CD19 CAR T constructed with a new anti-CD19 chimeric antigen receptor in relapsed or refractory acute lymphoblastic leukemia. Journal of hematology & oncology 2020 (PMID 32894185)
Tissue: Blood
Condition: Relapsed/refractory acute lymphoblastic leukemia

Marker genes (2):
- CD45RA: experiment (PMID 32894185)
- CCR7 (C-C motif chemokine receptor 7): experiment (PMID 32894185)
